Disease: basal ganglia disease
Species: Danio rerio
Database: Alliance of Genome Resources disease annotations
Description: A brain disease that is characterized by dysfunctional movement, located in basal ganglia that has material basis in diseased components of the basal ganglia and associated neural circuits.
Identifier: DOID:679
Synonyms: basal ganglia diseases; Basal Ganglia Disorder; basal ganglia disorders; Extrapyramidal Disorder; Extrapyramidal Disorders; Lenticulostriate Disorder
Parent terms: is a brain disease
Child terms with annotated genes: biotin-responsive basal ganglia disease (3); basal ganglia calcification (22); syndromic X-linked intellectual disability 5 (2); Parkinsonism (462); childhood-onset dystonia with optic atrophy and basal ganglia abnormalities (1); Waisman syndrome (2); Woodhouse-Sakati syndrome (1); basal ganglia cerebrovascular disease (2); Gilles de la Tourette syndrome (14); Huntington's disease (167); pantothenate kinase-associated neurodegeneration (7); multiple system atrophy (23); progressive supranuclear palsy (12); Wilson disease (9); Dystonia Musculorum Deformans (6); frontotemporal dementia (65)
Further genes annotated only to more specific terms: 703
Evidence codes: IEA electronic annotation

Associated genes (2):
- zgc:172145 (zgc:172145): implicated via orthology, IEA based on FTL (Hsa)
- zgc:173594 (zgc:173594): implicated via orthology, IEA based on FTL (Hsa)
